GO term: gap junction channel activity involved in bundle of His cell-Purkinje myocyte electrical coupling
Species: Sus scrofa
Database: Gene Ontology annotations
Description: A wide pore channel activity that enables a direct cytoplasmic connection from a bundle of His cell to a Purkinje myocyte. The gap junction passes electrical signals between the cells contributing to cardiac conduction.
Identifier: GO:0086078
Parent terms: is a gap junction channel activity involved in cardiac conduction electrical coupling
Aspect: molecular function
Evidence codes: IEA electronic annotation

Genes annotated directly (1):
- GJA5 (gap junction protein alpha 5): enables, IEA
